Organism: Homo sapiens
Source: miEAA, miRPathDB WikiPathways mature

microRNAs (5):
hsa-miR-1343-3p hsa-miR-3190-5p hsa-miR-3926 hsa-miR-6732-3p hsa-miR-6783-3p

microRNA set: Methionine metabolism leading to Sulphur Amino Acids and related disorders
